# FOXM1 26456572 ChIP-Seq MCF-7 Human

Organism: Homo sapiens
Source: Enrichr library ChEA 2022
Set type: target genes near binding peaks of a transcription factor in ChIP experiments
Resource: https://maayanlab.cloud/chea3/

Genes (1595):
ROCK2, BATF, ZNF292, FUT9, LONP2, THEM4, SLC16A7, TAS2R16, CAPN13, TARS2, ANXA3, COL28A1, SGK3, NXPH1, CAPZA2, SLC39A6, GPD2, FBXO32, PNMA1, BEGAIN, TBC1D8, MMRN1, GNA14, CDC50A, KL,
PRC1, GLDN, SIM1, ST3GAL1, TARP, NHLRC1, ZNF629, DYNLL1, RASGEF1B, OLFML2B, ABLIM3, TRAK2, ST8SIA1, EDEM3, MCF2L, LAMB1, ARPP19, EZH2, CADPS, PAG1, PPP2R5C, CREB3L2, ZNF536, CDH18, EREG,
POU1F1, TAF5, C8B, SMS, MECOM, ZNF860, UGP2, GREB1L, MDH1, ASXL1, SCEL, DIRAS2, PIK3C2G, GLS, CD5, LBH, PTPN14, OMP, ESR1, PITPNC1, ELOVL5, ZNRF1, RXRA, TNRC6A, IL31RA,
ITGB6, MORF4L2, ACSL3, FAM178B, MYBPC1, ICOS, PABPC4L, TM4SF18, ERP27, POF1B, KIF4A, SEC61G, TNFSF8, E2F6, ENPP1, NOVA1, CDC20B, MRPS27, SASH1, SFRP2, NHSL3, LMX1B, TEX2, CRY1, CDCA7,
NARS2, SYCP1, LUM, RASA2, TLE4, KCNJ3, VAV3, RHOB, OSTN, CRIM1, SLC22A15, UBE2R2, DCLK2, MAT2A, TMEM229B, LMO7, NRSN1, ETNK2, FGD2, ASPM, RDX, FNIP2, FBXO36, ITGA2, WNT5A,
PTGS1, KTN1, CASP14, KCNJ13, C2CD4A, SLC4A4, GPRIN2, RPL39L, KIF23, ARHGAP5, LIMCH1, SETD6, TCL1A, TBL1XR1, TTC27, KCNJ6, NCAM2, IQCJ, KCNJ15, CKAP5, GPR68, DPP4, MYBPC3, CPNE3, PHACTR3,
CDH12, G3BP1, STX1A, TATDN1, BMPER, FGFR2, IVNS1ABP, PEF1, INPP4B, ATP9A, TRPS1, LRP2BP, DHX15, SNTG1, TNFRSF8, LRRC18, SYN3, CLDN23, HOPX, NAV2, ATIC, MMP9, GUCY1A2, KRT20, LHCGR,
P2RY2, ATP8A1, CHSY3, MAN1A1, MKX, TMEM106B, SNRPB2, RERG, AREG, TFDP3, DCTD, CCNG2, OSBPL1A, MCHR2, BCHE, TMTC1, PREX1, GAB1, WNT8A, LTBP1, TAPT1, LPIN2, USPL1, RPA3, CNNM2,
SSBP2, ARRB1, APOLD1, NELL2, HEY2, MS4A7, FBXO11, NQO1, GABBR2, LGALS3, HERC6, VPS37C, CRYBG3, CCDC34, BRMS1L, TFAP2C, SF3B3, SLC7A13, CNOT4, PLCZ1, CHST15, RASSF8, MME, DISC1, C1QTNF9B,
BOD1, GTSE1, NFIA, BCL10, UBE2E2, PTPRF, TMCO5A, EIF4B, CHRM1, FNDC3B, SLC26A7, CALCR, FAM43A, SPINK14, SRP19, UBE2G1, CADPS2, OSBPL2, CROT, CSTF1, PPM1K, LYPD6, BTD, LEMD1, LAMP3,
ANKRD6, SCHIP1, B3GNT5, SCLT1, NADSYN1, RFTN2, HOMER3, SLC6A14, MNAT1, ITGB1, MUCL1, TMEM135, NFATC4, RAPH1, PDE3B, ZFHX3, RASEF, DAAM1, PLA2G4A, SPRED2, KCNV1, GALNT10, PARP8, NIPSNAP3B, BAHCC1,
UCHL1, OR2A25, RPL22L1, FRMD3, S100A10, CORO6, ZFAT, BBS10, SLC35C1, CCDC47, TULP1, E2F7, PERP, HAO2, TTF2, INCENP, MTHFS, SYCP2, UBP1, FANCL, DTWD2, RUMY4, NANS, MED13, ANKRD30A,
ITSN1, SLC22A4, SLC28A3, RFX7, PTP4A1, PLXNA4, NUDT12, ZNF76, COL9A2, SLC9A4, DEPDC7, MMD, RGS16, HIBADH, CAP2, GJA5, EYA2, SCYL3, AMZ1, GUCA2B, ABCC4, GABRA1, SUPT3H, LRRTM3, CPLX2,
PRICKLE2, AP1S3, EBAG9, MLLT1, TMOD3, PTPRR, BRI3, F13B, TGOLN2, MET, TMEM212, JARID2, HP1BP3, TMEM207, MAML3, CRTC3, SAP30BP, CHD2, NBPF9, TSPAN12, UMPS, CELF3, MPPED2, GALR1, TNFRSF19,
FAM180A, TRMT5, EXT2, THSD7A, LRBA, FSCB, SPINK1, RARA, ANKRD36B, PPARD, UBE2E1, SFRP4, CACYBP, FOXN4, GPD1L, CHST11, AHCY, NWD1, ST6GALNAC1, PDIK1L, ZDHHC17, COBL, CROCC, RSPO2, TSC22D2,
PRKCQ, KCNJ8, ASPH, GPSM2, HMCN1, RHOH, CBLN2, MPHOSPH6, FHAD1, LMNB1, IL1R1, PCDHGC5, RBPJL, MRPS30, KCNK17, COL21A1, PGR, AHR, RPRD1A, LRP1B, DGKI, LGI1, RXRG, DNPEP, RAB13,
SLC28A1, HTR1E, PTH2R, ENC1, MAP3K9, MFSD1, MYB, WWC3, CDK1, ELF3, HTR7, ARL4C, NVL, APOBEC3A, ZMYND8, TMPRSS4, COL2A1, RNF130, KRT3, BASP1, GNAT3, RIMS1, RERGL, KLF10, DMRTA1,
PKNOX1, USP32, TXNRD1, BCL2L11, KLHDC10, ETNK1, INSM1, FILIP1L, ALKBH1, CTTNBP2, SLC24A3, SLC24A4, IGFBP3, SOCS2, CPEB4, GSTCD, TSG101, MAP1LC3C, KIAA1210, SHROOM2, ZBTB43, AKAP6, PALMD, ELOVL2, SACK1D,
TBC1D12, MTFR1, SALL4, DNAJC12, WDTC1, ANK3, SLC22A23, CD101, RFX8, TRIM25, ISL2, DKK1, TCP11L2, RFTN1, ZFP90, HS3ST5, IL1B, ANTXRL, SGMS1, CCDC88C, ZNF557, RHAG, SLC35D3, PNPLA8, PRSS16,
PRKCE, SLC13A1, DLG5, EEPD1, SLC35F5, VPS54, INSIG2, PLSCR5, TPBG, RASSF3, TP63, TWSG1, MITF, MESP1, GLI3, NOX4, PCBD1, SPATS2L, NHP2, CDC20, WIPI1, GALNT3, PIP5K1A, DRAM1, SLC35A3,
SPAG17, EVL, DCAF4L2, PRDM9, CNIH4, BANK1, MACF1, OC90, TNFSF10, SIK1, NFATC2, SPACA4, LYPD6B, HTR2B, GTF2IRD1, SIX1, NACA2, TAX1BP1, DNAJB9, DPY19L1, KLRG2, EPS8, TCHP, NR3C1, KCNC2,
MAB21L2, AHCYL1, GSK3B, VWC2L, CLIP4, TMPRSS11E, SLC38A2, BAALC, CLCN3, TBC1D7, GCNT2, ERC2, NKAIN2, HERC3, KCNK10, VPS13B, CABYR, LEP, EMILIN2, LMOD3, CACNA2D3, SFPQ, CSNK1G3, OR13F1, FZR1,
RNF149, IRS2, WDR41, EEF1G, DPY19L2, CCDC91, FIGN, CD47, RAD54B, ABHD12, CBLB, CBFA2T3, FREM2, PLA2G3, DAB2, CERK, PLCB1, STX16, NUDT7, LRIG3, UMODL1, UACA, COMMD2, SKA2, SENP5,
ODC1, EXOC6, PYDC2, SLC38A1, PRDM6, HAS2, CDC42BPA, PDE4B, VSTM2A, G6PC2, FAM174A, PNPT1, RCVRN, MEAF6, TANK, SLITRK1, GPR88, POC1B, VANGL1, CCNB2, PLXNA1, SNTB2, CARD11, NAMPT, AKAP13,
PAX1, NAALADL2, SNED1, ZNF281, NEK10, IYD, INTS10, RGMB, ZSWIM2, GAS2L3, GRB10, LDOC1, NCOA7, TTC39B, GHSR, RUNX1, NRIP1, DIO2, ATP6V0D2, LUZP2, FGD3, ASGR1, ZNF804B, PLAC8L1, ARSJ,
TRAK1, AKT3, DOCK4, RTN4RL1, NPFF, EIF3H, NBEA, PLOD2, MBIP, BRD3, PPP2R2B, ID1, URB2, IL12A, MRPL42, USP3, EPB41L4A, UGGT1, LYN, ODF1, ATP10B, HSPB1, MAML2, NGF, LCOR,
APOH, ZNF608, GLYATL3, ELMO1, SLCO4C1, CNKSR3, GRIA3, ADCY5, PHEX, POM121L12, HNRNPA2B1, ZBP1, SEMA3E, FGF10, DSG4, CUL2, PGM2L1, TAOK3, STAT5A, ECE1, SVIL, SGPP2, N4BP3, DAPK1, RNF43,
PDCD6IP, CLIP1, HNRNPA3, PGPEP1L, GREB1, CAPN9, PRKD1, ANXA1, GPR22, KRT81, SEC14L1, ARL6IP1, CLEC18B, SCNN1B, COMMD10, LOXL1, MACROD2, AMPD3, TOP1, SLITRK6, ZDHHC7, PDHX, COX5B, PAK2, PLEKHF2,
NT5C2, CCDC83, GPRC5A, FBXO38, NUP85, ANP32E, AMFR, TIFA, EEA1, TFPI, ALDH7A1, MYRIP, EID1, RACGAP1, LSM3, TBC1D9, FAM110A, RIN2, SERINC5, SLC2A1, CRB1, TRAF1, HDAC2, FIS1, TFAP2A,
PTDSS1, PLCL1, KCNH3, MUSTN1, UCP3, TMPRSS2, CHN2, SLC41A2, CFL2, HUS1B, GREM2, HCCS, EMP2, SPP2, THADA, ST7L, ATP11B, ERI3, ABLIM1, PDE7B, POLQ, MRPS9, GALNT7, RIMS2, ARHGAP26,
ZNF398, CEACAM1, KBTBD8, UBE2T, MEGF9, POLD3, CACNA1C, KLF6, ASAP1, IQCH, CLINT1, NAA38, A2M, MPZL3, SEC16B, FLRT2, EDN1, NEURL1B, NUCKS1, STARD3NL, RNF32, AK7, CHGA, HECTD2, RGS22,
ADIPOR2, DPYS, MAPK1IP1L, BBS9, TFRC, COX8A, NTSR1, UBXN11, SOX9, GRID2, ARHGEF38, NPTN, TBX2, SERBP1, SMAD3, BCKDHB, HRH2, HSBP1, RBMS1, SERPINI1, RRM2, EGLN3, PAX9, XBP1, PPFIA2,
SUCNR1, ICA1, CD2AP, PDE8A, DUSP10, SHROOM3, DHRS2, DMXL2, HSD17B4, HMHB1, TMEM130, MANBA, KYNU, GRHL2, HSH2D, ITGA9, FBXW11, DYRK2, TES, GTF2E2, HSF5, KLHL8, PRKCH, ANKRD33B, CDKN2B,
CNDP2, SECISBP2L, IGSF21, GDF7, NFYB, CASD1, SSPN, TSFM, ZNF365, FUT8, NR1I2, CETN1, IL12B, PTPRK, EML4, RNF207, SEC31A, CYTIP, HNMT, SFMBT2, SOX2, SULF2, MPDZ, ERBB4, SPTB,
DPF3, NFATC2IP, DZIP1L, KRT80, CYP27C1, DMD, PSME4, LMNB2, GEMIN6, RHO, FABP12, PLEKHH2, HGD, MSX2, TMPO, SPRY4, FEZ2, ATP6V1D, SNX7, ADAMTS19, HSF2BP, TAF13, CCDC51, CTNNA3, BZW1,
SLC9A7, CACHD1, FAM13A, STAT4, SPIN2B, TBCA, TMCC2, KIAA0319L, MRPS35, KLRK1, FEZF2, RAB3D, NEUROD1, PLA2G4E, FAM20C, TMEM117, MPZL1, ARHGAP21, MARCKS, PPP1R1C, DOK5, CALML5, RNF26, WDR70, NHS,
CDK17, AGR3, ZNF516, ANXA2, ZDHHC13, AGTR1, RSBN1L, ZNF609, KLHL2, GPR84, PRLHR, HYDIN, TNIK, ARID5B, CUX1, TJP1, LSM6, NR2F2, SNRPE, PRLR, WDR74, CSMD3, EEF2K, ADAT2, ANKS1B,
ASCC3, PIP, PLCB4, SH3BGRL2, INTS12, CALM2, MEF2C, TGFBR2, RALGPS2, EYS, SNX31, MX1, DLEU7, FAM124B, UGDH, PLEKHM3, CLDN11, FILIP1, KCNMB2, KIF20A, COX4I1, PPM1L, NUAK2, GCM1, EPS15,
GPATCH2, FAM53B, CHRD, ACSM1, INSIG1, PIN1, SIL1, CCDC59, UCHL5, BAMBI, ECHDC3, DMC1, PTGIS, PPP2CA, CNST, MAFK, MYPN, PROM1, SUCLG1, ZIC3, DNAJC1, LRRCC1, CFTR, TMEM150C, MAPKAP1,
CAV2, NF2, KIF26A, ADD3, MCCC2, HEG1, SCGN, ARHGAP32, TGM4, DCN, UPP2, FAM91A1, CREB1, TSPAN5, FOXC1, P2RY1, GUCY2C, CUL1, CXXC4, TM4SF1, CP, FGF12, MBNL3, PPP2R2A, MSI2,
ARFGEF1, ACTRT1, MAP7, CLEC3A, PANK3, WDR89, PDE8B, MEIS1, PGS1, MAL2, SGPL1, BFSP2, MDGA2, ASB7, PIK3R1, TRIM37, GJA3, MYO6, SACK1B, SLC2A12, STK17B, NECAB1, EXOSC10, PDE4DIP, CLEC14A,
LAMC1, OSGIN2, FOXJ3, ANKRD46, CABLES1, PRG4, CDC42EP3, HSPA4, CLDN1, ATP2C2, S100G, DNAJB13, TFF1, CALCOCO1, NRP1, CCNO, SNTN, BRF2, SOSTDC1, NETO1, RPS15A, RBPMS, EHF, FAM110C, MALL,
CNBD1, SRGAP1, IER5, DYNLRB2, NPAS3, THEMIS, HMGCLL1, SLC9A8, RAB10, SPRR2F, MKRN1, TCF12, HJURP, DTL, MDFIC, CCDC148, ANKRD35, CENPA, ZAP70, FBXO43, TOX3, UBAC1, FBXO31, SCAMP1, PLD1,
HMGB2, EDARADD, RTKN2, CLIC5, HIPK2, METTL14, QTMAN, VDAC1, TROAP, RPE, SMYD2, SPINK5, TMEM229A, ATP8B4, PSRC1, EPHA4, MLLT3, KCTD3, LIG4, RAG2, BMP5, SEMA3C, NCOA3, NCKAP5, CSAD,
ZBTB10, TRIM59, GIN1, ROPN1L, ELL2, MIOS, SEMA3B, C1D, NDUFS4, ZHX2, SELE, MTMR12, STEAP4, OPTN, RNASE3, STXBP5, SLC40A1, NMD3, CHD6, VTCN1, WDR75, AKR1D1, TPCN1, KCNK2, AFTPH,
PSMD9, STOM, GNS, ECT2, TOM1L2, KRT7, CDK6, NXF1, RALGAPA2, FBP2, KRT18, IGSF5, RMND1, RAPGEF6, SOS1, REL, FAM171A1, PLEKHA8, NMBR, NANOS1, DAD1, NCEH1, ZNF804A, BCL7A, PKP4,
RPLP0, REG3G, PHAX, SLC46A3, KLF5, EMCN, CD55, LBX1, IGSF10, ANKRD30B, NUFIP1, EMP1, MGST2, GALNT12, CREB3L1, COPS8, DEFA6, NLGN1, NUF2, KLHL38, RAD18, PRKAG2, OSR1, HEMK1, RGS1,
CSTA, PDK2, NPNT, SDCBP2, DYNLL2, TLE3, UST, APPL2, USP54, CEP70, THRB, TMTC2, CTCFL, PDE1C, TMEM168, FBXL3, ARMC9, VIPR1, TP53BP2, SSTR4, IPCEF1, DST, NTN4, HERC4, PDGFRL,
ATXN7L1, NANOS2, CCDC77, DDX60L, SPDEF, P2RX4, CA4, UNC50, KLK12, TOP2B, ARFGEF2, SP100, RAD21, GALNT5, NUDT9, FBXO5, AMIGO2, MKI67, NCOA1, MEIS2, CPN2, AP4E1, KCNK1, LRRK2, PPARG,
REEP4, TNFSF15, LGALS8, CD83, SLC1A3, XRCC4, FMO5, KITLG, DUSP6, PELI2, DNAH5, ITGB5, PDE5A, ATG5, LDLRAD3, SUCLG2, B4GALNT3, OGDHL, CACNA1S, SUMF1, SDC1, RARRES1, ENTPD6, OSBP2, PMEPA1,
EDAR, CDC42SE1, KIAA0408, SYDE2, ZNF853, CAB39, GALNT4, KLK13, CHST7, CD180, MGAT4A, RBM47, KPNA2, CD3E, AVPR1A, MMP16, UGCG, PPM1B, MED9, SLC9A3, ERG, FAM3C, HIVEP3, RNLS, MYO5C,
IL6ST, SEMA3D, FOXA1, C2CD2, SLC36A2, RCN1, TIAM1, ZC3H15, ELF1, MAX, CDKN2D, MYC, IRAK3, TTC33, EPB41L5, IL38, LRTM2, ACER2, COG3, CDH3, ITPR1, POMC, KRT39, PER1, RAP2C,
DGUOK, CKAP2L, TARBP1, GCM2, MAP2, NFKBIZ, NME7, ACAD11, DEPDC1, ABCA12, STRADA, AMOTL2, ZNF462, SYCE1L, MAZ, MGP, MCCC1, RAB27B, PTPN1, PODXL, ARHGAP6, PZP, BFSP1, EHBP1, MTA3,
AXIN2, SLC44A1, ATP6V1H, USP40, PCBD2, RLBP1, AMOTL1, SLC19A2, CAST, TP53TG3, S100A11, TC2N, GOLM1, GAPVD1, FAT4, SH3BGR, SEC23IP, ABCG8, CCNF, AGTR2, FBL, TGFB2, SPAM1, EEIG2, STARD13,
AFF3, CYP1B1, IL16, PSMC2, MAGI1, AP2S1, STK31, SEMA3A, MED13L, FOXA2, GALM, HMGN5, TANC2, UBE2C, AP1AR, ADAMTSL3, CCND1, HMGA2, NR4A2, PTPN13, ZBTB40, CXCR4, EXOC4, LYZL1, ACADM,
NOL10, ST8SIA6, MAPK10, ABCA1, SNTB1, EXT1, TACC1, CEACAM6, IGF1R, AKT1, LDHD, NT5C1B, LRIG1, MBTPS1, FBP1, TFB2M, SLC7A8, WAC, RASGRP3, AUTS2, BCAS4, SPOPL, MPP7, GSTA3, CST7,
SYPL1, SLC9A6, PIM1, ZCCHC8, SH2D4A, FOXD2, SLC37A3, AK5, TPRG1, MYCBP2, GTF3C5, GPR149, PCDH9, CDC25C, EFNA5, PXDN, CYP2A6, ALCAM, CEBPB, PKIA, ARHGAP10, TNFRSF11B, NDUFB9, PKIB, CDKAL1,
TEKT3, GLCCI1, RHOBTB1, PM20D1, ST8SIA4, GRB14, NEDD9, BCOR, YPEL2, PADI4, PAPSS2, NKX2-8, STON2, VIL1, CACNG4, NBPF15, TM2D1, SLC25A13, CEP350, FBXO4, SIAH2, ATF7IP, COL14A1, TEAD1, MAST4,
EGR3, CLSTN2, PTPN21, CD160, OR1K1, UBR2, BCL6, C1GALT1, SLC67A2, PCGF5, RNF24, STT3B, UBE2G2, NOTCH2, ZBBX, WNT2, IMMP2L, RIPK4, NFIB, WSCD1, SULF1, CIT, LSM5, CLCN4, ATP8A2,
ASZ1, IRF8, SYK, GRHL3, GPR156, PBOV1, DKK2, B3GNT6, CETN3, MYL12B, SPINK6, CFAP144, PARD6B, YY1, SLC16A9, TNC, CLMN, LRRN2, THOC5, ZKSCAN5, LRFN5, OXSM, PIP4K2A, NF1, PNPLA4,
DEPDC1B, SPARCL1, THSD4, EXPH5, HDGF, MREG, PSD4, DCP2, PHF14, NCOA2, EPYC, TCF7L1, ISOC1, CBR4, CTNND2, PPM1H, PLCE1, SIDT1, STK17A, MGST1, ATXN7, SLC25A36, CNIH2, IGFBP5, YOD1,
KDR, UBR5, GNAQ, NRCAM, CKAP2, EFHD1, PTP4A2, TLE1, KRT8, SEMA4B, RMND5B, PTPRJ, CCDC81, PRIM2, CLDN9, AFAP1, QSOX1, UBTD2, SLC1A2, CAPN2, PTPRG, PDZRN3, CMIP, TSKU, FRMD7,
PRDM4, PKP1, GLI2, RHPN2, IMPA1, RAD23B, RYBP, ADCY9, PCMTD1, MOCS2, ANKRD50, SNCAIP, CARTPT, PTGER4, CENPF, WWOX, USP44, ZDHHC8, STK3, ATG4C, HEPHL1, WT1, ZYG11A, ALOX15, CDC25B,
MAP3K8, COL5A2, ZNF217, LAMB4, FRMD6, ATP6AP2, PLXND1, SCCPDH, SLC4A10, VCAN, COMTD1, SHH, AFF2, SATB1, ABI1, TKTL2, CUEDC1, CGN, SLC19A1, DNASE2B

Study: PMID:26456572
